# GOBP_CMP_N_ACETYLNEURAMINATE_METABOLIC_PROCESS

Organism: Mus musculus
Source: MSigDB 2026.2.Mm, GO biological process

CMP-N-acetylneuraminate metabolic process

Members (5):
- Cmah (cytidine monophospho-N-acetylneuraminic acid hydroxylase)
- Cmas (cytidine monophospho-N-acetylneuraminic acid synthetase)
- Gne (glucosamine (UDP-N-acetyl)-2-epimerase/N-acetylmannosamine kinase)
- Nanp (N-acetylneuraminic acid phosphatase)
- Nans (N-acetylneuraminic acid synthase (sialic acid synthase))

Exact source: GO:0046381
